microRNA set: TDGF1P3
Species: Homo sapiens
Database: miEAA, miRTarBase mature

microRNAs (32):
- hsa-miR-3689a-3p
- hsa-miR-3689b-3p
- hsa-miR-6879-5p
- hsa-miR-6878-5p
- hsa-miR-6513-5p
- hsa-miR-1207-5p
- hsa-miR-1244
- hsa-miR-3122
- hsa-miR-129-5p
- hsa-miR-6721-5p
- hsa-miR-510-3p
- hsa-miR-6731-5p
- hsa-miR-4632-5p
- hsa-miR-3689c
- hsa-miR-450a-1-3p
- hsa-miR-6735-5p
- hsa-miR-30b-3p
- hsa-miR-1273h-5p
- hsa-miR-887-5p
- hsa-miR-30c-1-3p
- hsa-miR-6132
- hsa-miR-4436b-3p
- hsa-miR-4763-3p
- hsa-miR-30c-2-3p
- hsa-miR-6780a-5p
- hsa-miR-6836-5p
- hsa-miR-3616-3p
- hsa-miR-3913-5p
- hsa-miR-7843-5p
- hsa-miR-6779-5p
- hsa-miR-8085
- hsa-miR-6788-5p
